Organism: Homo sapiens
Source: miEAA, miRTarBase mature

microRNAs (2):
hsa-miR-100-5p hsa-miR-505-3p

microRNA set: ZNF511
